poly(3-hydroxybutyrate) depolymerase activity
Dictyostelium discoideum, Gene Ontology annotations

Catalysis of the reaction: H2O + poly[(R)-3-hydroxybutanoate](n) = poly[(R)-3-hydroxybutanoate](x) + poly[(R)-3-hydroxybutanoate](n-x); x is 1-5.

Identifier: GO:0050526
Parent terms: is a carboxylic ester hydrolase activity
Aspect: molecular function
Evidence codes: ISS sequence or structural similarity

Genes annotated directly (1):
- phaZ (PHB depolymerase): enables, ISS
